Organism: Mus musculus
Source: Alliance of Genome Resources curated wild-type expression
Aspect: anatomical structure

Genes expressed here (18):
- Aldh1b1 (aldehyde dehydrogenase 1 family, member B1): (TS17, immunohistochemistry) PMID:23142317; (TS15, RNA in situ) PMID:23142317
- Cdh1 (cadherin 1): (TS17, immunohistochemistry) PMID:23142317; (TS17, immunohistochemistry) PMID:21909240; 1 more
- Cdkn1c (cyclin dependent kinase inhibitor 1C): (TS19, immunohistochemistry) PMID:16899237
- Foxa2 (forkhead box A2): (TS19, immunohistochemistry) PMID:8625829
- Gcg (glucagon): (TS17, immunohistochemistry) PMID:12921743
- Hnf1b (HNF1 homeobox B): (TS15, RNA in situ) PMID:17609113
- Ins1 (insulin I): (TS19, immunohistochemistry) PMID:8421685
- Ins2 (insulin II): (TS19, immunohistochemistry) PMID:8421685
- Nepn (nephrocan): (TS19, RNA in situ) PMID:24390927; (TS19, RNA in situ) PMID:25209250
- Nkx2-2 (NK2 homeobox 2): (TS15, RNA in situ) PMID:17609113
- Nkx6-1 (NK6 homeobox 1): (TS19, immunohistochemistry) PMID:18347078; (TS16, immunohistochemistry) PMID:18347078; 5 more
- Nkx6-2 (NK6 homeobox 2): (TS17, knock-in reporter) PMID:16297379; (TS17, immunohistochemistry) PMID:16297379; 2 more
- Pax4 (paired box 4): (TS18, knock-in reporter) PMID:9121556
- Pdx1 (pancreatic and duodenal homeobox 1): (TS16, immunohistochemistry) PMID:18347078; (TS17, knock-in reporter) PMID:26440894; 23 more
- Ptf1a (pancreas specific transcription factor, 1a): (TS19, knock-in reporter) PMID:18294628; (TS15, RNA in situ) PMID:11318877; 6 more
- Pygo2 (pygopus 2): (TS17, immunohistochemistry) PMID:18452912
- Sox17 (SRY (sex determining region Y)-box 17): (TS15, RNA in situ) PMID:23951403
- Sox9 (SRY (sex determining region Y)-box 9): (TS17, immunohistochemistry) PMID:19100728; (TS15, RNA in situ) PMID:17609113

Structure: pancreas primordium ventral bud
Identifier: EMAPA:17256
Parent terms: part of pancreas primordium
